Organism: Homo sapiens
Source: Enrichr library PhenGenI Association 2021
Set type: genes mapped to variants associated with a trait
Resource: https://www.ncbi.nlm.nih.gov/gap/phegeni

Genes (24):
CETP LPAR3 LDLR GLCE LPA ABCG2 MS4A4E VMP1 AP3B2 RNF213 PLA2G7 CELSR2 SCARB1 SSX2IP APOC1 CPEB1-AS1 GCKR ZPR1 APOB LINC01550 LINC02914 EWSAT1 PSRC1 HERPUD1

Set: 1-Alkyl-2-acetylglycerophosphocholine Esterase
